# inorganic diphosphate phosphatase activity

Organism: Aspergillus nidulans FGSC A4
Source: Gene Ontology annotations
Aspect: molecular function
Evidence codes: IBA biological aspect of ancestor; IEA electronic annotation

Catalysis of the reaction: diphosphate + H2O = H+ + 2 phosphate.

Genes annotated directly (2):
- ANIA_00395 (inorganic diphosphatase ippB): enables, IBA; IEA
- ipp1 (inorganic diphosphatase IPP1): enables, IBA; IEA

Identifier: GO:0004427
Synonyms: inorganic diphosphatase activity
Parent terms: is a pyrophosphatase activity
